Transcription factor: NAC020 (AT1G54330) (part 3 of 3)
Species: Arabidopsis thaliana
Database: AGRIS AtRegNet

DAP-seq targets, PMID 27203113, continued:
PCB2, AT2G25380, AT1G09880, UMAMIT25, AT3G15570, scpl47, AT3G51390, AT2G29430, AT4G28740, AT4G23740, SQS2, AT5G28910, AT3G59170, AT1G33320, AT2G04480, TRM3, AT3G50150, ANX2, AT3G23460, AT4G11300, AT1G27990, cPT9, AT3G51230, CLF, D2HGDH,
AT2G21560, MYB80, MPK5, AT4G14280, EXPA9, RPT5A, ARI12, AT3G28490, AT1G48530, AT4G34220, CER7, AT3G27230, AT4G37170, ERD2, AT3G16600, BIO1, AT3G01490, AT5G46105, AT5G04700, AT3G59110, FH4, COBL11, AT2G38590, SHR, AT1G11440,
AT2G28590, AT1G64830, ABCA2, AT5G24890, AT1G30080, AT4G10010, ERL2, EXO70A2, CLE10, AT1G60520, RLP53, AT1G29650, AT4G10510, AT2G44380, AT1G02470, AT4G17670, LBO1, MYB96, MYB26, AT3G04330, AT3G28570, CAP1, AT4G06548, AT3G19615, AT3G21791,
AT5G58660, AT3G45210, AT3G59260, AT5G56520, HMT-1, ARPC1B, RUG3, AT5G49525, PAO1, AT4G19050, APK2A, AT2G19890, MYB61, STO, AT1G78520, LRR XI-23, AT3G55710, AT3G51720, TIP5;1, AT4G22592, AT3G07310, MIR173, AT1G55210, CYP78A5, CYP707A4,
AT1G06923, AT3G14205, CRY1, GEA6, FKBP13, REM22, DRP4D, NAC077, AT4G01130, ARO1, NAP7, AT2G07420, NAC074, MYB85, AT4G13590, PUM7, PETC, AT3G24100, AT2G34355, AT2G04050, AT2G22050, PGSIP4, AT1G70390, RRP41, AT5G20260,
CYP81D5, AT5G26100, AT3G49055, AT5G64190, SBT3.3, AT4G21630, AT4G32670, AT3G60510, AT4G11770, AT2G31410, iqd32, AT2G41970, AT1G52220, STY2, MUS81, RHS12, KLCR1, RHA2A, ARR6, AT1G34545, AT3G45330, RALFL16, TPR13, AT3G46210, CLE41,
GSTF7, AT1G64107, AT2G01275, BCS1, CSY1, AT2G36815, AT2G47360, EMB2758, AT3G09320, AT1G01130, AT2G13240, WHY1, CRF11, PKS2, AT3G54410, ISU2, AT5G36270, AT5G61110, AT3G01890, AT4G35680, SAUR20, AT1G74830, TOP1BETA, AT4G16045, AT1G78450,
PDF2, AT3G28790, AT4G36430, AT1G72960, HXK1, AT5G03820, AT5G58830, AT5G16350, AT1G49800, AT3G28040, AT5G11830, AMR1, PLL2, AT3G56260, AT1G36220, AT2G21300, AT4G25235, XCP2, GATA19, AT5G37920, AT3G26470, GAUT14, AT4G00300, AT2G47370, AT5G57580,
AT1G23300, BIP3, AT3G21050, AT5G65305, AT1G66760, RDR1, CYP82G1, AT4G13600, AT5G53635, AT4G22217, AT5G40382, SWEET2, MES17, AT4G06479, AT1G62120, AT3G22961, AT3G51050, AT1G67520, AT3G10470, PEX11D, AT1G48400, AT4G24440, WUS, AT2G34350, CPK19,
WAG1, AT2G03740, ATBFRUCT1, AT2G43745, FAD2, FRB1, AT1G07747, AT3G05770, AT5G53490, AT3G26960, NCED2, AT5G49100, AT1G48598, CYCA2;3, Nek7, ABCA12, AT4G20420, AT4G21700, AT1G52860, AT1G07460, LOX3, AT1G61360, AT4G32080, AT2G06060, AT1G69570,
AT3G25960, AT3G13433, AT3G47400, AT1G16760, SUP, WAVH1, RTFL16, AT1G55440, AT3G05640, AT1G29475, GSO1, AT1G50120, MDHAR, AT1G31490, AT5G56980, AT2G33680, ZIP3, MET1, AT4G14530, NAT7, SHB1, NAC083, AT2G25015, PUP1, AT3G05950,
AT1G67105, FAD3, AT1G33950, AT5G42680, AT4G10200, AT2G42180, GH9B5, CYP706A2, AT1G43020, AT5G67411, AT1G15970, AT3G04545, AT3G55840, RMR1, VND1, UGT73C7, AT1G58280, AT3G24093, AT3G09330, AT5G45850, AT3G21040, AT5G18490, AT1G26410, OCT6, AT2G06908,
AT3G47342, AT5G03620, OZF1, AT4G15040, MIOX5, RLP34, AT1G61060, KNU, AT4G38950, AT2G02290, CPK5, AT5G06330, AT3G30440, AT1G58245, AT5G62970, AT5G51110, PRA1.F1, AT3G25597, AT4G12520, AT1G56242, AT4G23500, UMAMIT34, AT1G67855, AT3G28223, AT3G32116,
AT5G57210, AT3G46650, AT3G26820, AT3G16180, AT2G46308, AT3G46160, AT3G45220, CYP71B29, PP2C5, MSL9, AT3G22730, AT1G24485, CYP71B18, AAO2, AT5G43390, PLDGAMMA3, AT2G40560, SWEET8, AT3G49510, SYP52, CASP5, AT4G36700, UXS3, AT1G21480, AT1G47680,
ABCG16, PSD2, AT1G57610, AT5G14700, AT1G17360, RH8, AT1G64020, MYA1, AT4G22065, BAS, AT1G29090, AT4G15970, DD18, AT2G17710, AT1G09390, CYP708A3, XIE, AT2G33090, AT1G77095, AT2G26690, AT1G28650, DGK6, VPS24.2, AT5G03480, AT1G10810,
AT5G35605, CAX6, CRK25, AT4G22900, CDC25, AT1G77480, AT1G29570, AT5G13610, AT1G16860, C/VIF1, sks15, BCA3, AT3G43291, SEC3B, AT4G29700, AT3G21660, AT5G15140, AT2G06770, AT2G10440, AT5G54130, SEOR1, RARE1, BCAT7, AT1G32090, AIRP2,
AT1G17495, AT3G56520, MEE8, RAB7A, PTL, AT3G50030, EC1.4, AT3G50730, AT4G25580, scpl46, AT4G18650, KUP5, AT1G30710, PUP3, IRX12, RING, AT2G42900, RIP2, AT4G10150, AT3G21338, EXL2, HAM3, ATM1, LpxD2, AT2G35615,
AT2G16670, AT3G32966, IAA10, AT3G19940, AT1G29715, AT2G46850, AT3G05160, AT3G60328, AT4G16155, GolS1, FMO GS-OX3, AT5G03120, NAP1;4, HAI1, AT3G56600, AT5G19170, AT3G21320, AT5G05140, AT1G40470, AT4G40080, CYP82C4, AT4G10290, AT5G01380, AT3G15960, CPK14,
AT4G17713, ABO5, AT1G51410, PSBQ-2, AT5G62750, AT1G56030, AT5G18220, AT1G03020, HKL3, AT1G55880, AT1G13755, AT2G45406, CBSX3, AT5G09770, TRFL1, AT4G21970, HDG7, AT2G45300, AT4G23030, MS2, AT2G29150, AT4G27610, PDK1, AT1G66940, AT1G29640,
scpl38, AT3G60972, AT5G58810, AT2G46494, MIR868, AT4G36390, AT5G28525, ABCC7, CHX11, AT1G21470, LTL1, AT5G07650, AT3G42570, AT3G46500, CRK42, AT4G03220, AT1G75090, AT1G29080, CSLG2, PAP17, DGK1, LTI65, CWINV5, AT5G27920, AT2G19200,
TET14, AT3G18050, AT2G23200, CLC-A, AT3G11600, AT1G11482, AT5G09960, AT3G63020, WOX2, ARF10, FKBP53, AT2G01300, AT3G28780, AT1G13410, AT3G42886, AT5G07090, HSP90.1, AOX1C, AT1G70120, AT1G30660, AT1G28591, AT4G02480, AT2G29970, AT1G07050, STP2,
EDA5, AT4G05360, AT2G43200, AT4G25070, AT4G04316, AT1G29010, AT3G01430, AT5G03377, AT2G15815, PMT1, AT3G14710, AT5G28996, DOX1, AT1G38430, MYC3, NAC052, AT3G46890, AT3G10820, AT2G21350, AT1G67390, AT1G47530, PLP4, AT5G54165, SK5, AT5G62150,
AT1G09170, AT3G57850, AT3G07230, ZF2, AT5G46040, RTFL8, GRP2B, AT3G12850, AT5G24080, AT1G63750, AT2G43180, BSK1, AT4G19045, UGT74F2, AT5G01320, AT2G13116, BSK11, RUP2, AT1G45063, AT5G03550, MPK1, CDC20.5, AT2G22650, AT5G48680, CAX1,
AT5G13181, AT3G60710, MYB29, AT3G53990, AT4G24480, AT1G69730, AT4G09090, AT3G56060, BGAL12, AT2G45750, MYB64, AT1G65483, OFP9, AT4G34920, GUT15, AT3G59840, CPK24, AT1G32980, MKK10, AT5G56830, AT1G70000, AT1G53660, AT1G60783, AT2G44140, AT4G24290,
CYP76C5, AT3G23750, AT5G20181, AT1G27160, CLE7, AT3G49070, OFP2, AT1G23150, AT3G18535, AT5G54148, AT5G50170, AT1G50630, CDR1, AT5G11990, ARP2, SHP1, AT1G77885, AT1G21990, AT4G12450, XTH17, AT2G17460, OFP3, AT4G07720, ATMPK8, AT5G38005,
AT3G26935, AT5G28690, AT1G58120, AT1G61610, AT3G22723, TAF11, AT3G44770, AT3G15604, AT2G30550, EDA12, ERF110, AT4G13265, AT3G20720, AT3G61680, AT2G29820, NDB4, GLR2.3, AT5G20885, AT4G14650, PUP6, CYP76C1, AT3G49270, AT5G44390, AT2G18780, AT1G72430,
PEX5, AT4G35820, AT2G18330, ATPMEPCRD, AT2G27750, AT3G07070, AT1G26730, AT5G56850, AT3G57958, AT4G22470, RTFL11, AT1G31370, AT4G22545, AT2G23834, AT2G23270, RPL34, AT4G20330, AT2G14835, UBP3, RPS17, AT5G22850, PDF1.2c, AT5G65880, AT4G01640, AT2G34530,
ANAC087, SOB3, VPS26A, CYP86C1, FBH4, AT1G04570, AT2G10610, AT3G21781, AT2G04540, ARF16, AT1G80250, emb2444, AT1G09250, ULI3, AT3G01750, AT2G27060, GGT2, AT5G03750, AT2G19825, ARA7, CYP96A7, AT4G18540, BLT, AT3G13228, AT1G69580,
AT4G08596, CYP71B31, AT3G24530, CYP81G1, RDUF1, AT1G75800, AT3G21120, DSEL, AT1G71940, AT4G22560, FZR3, CYP96A14P, AT5G50915, MYB16, TIP2, AT5G16060, AT3G25670, AT3G30630, AT4G01670, AT1G12320, CCL, AT3G10430, AT1G67856, NIC2, CYP81D11,
SUC5, AT4G15390, NRPE3B, AT5G26250, AT1G43810, AT1G59740, AT5G07640, ELF9, AT1G53550, AT3G05741, EMB2795, PUB15, HSFB4, AT1G27570, AT5G24450, FHY1, AT4G24060, AT5G37730, AT5G07800, NEK6, PDIL5-2, APX6, AT2G42560, AT5G18420, AT4G18180,
AT1G33230, AT5G34854, AT2G16730, AT4G13840, GA2OX6, LBD37, AT2G29370, AT1G55380, MYB120, AT5G02450, PG1, AT4G04730, CLE4, AT1G06590, ABCA6, AT5G06570, cwINV6, AT2G22960, PRA8, AGC1.5, AT3G03790, AT5G18970, AT1G55680, HTH, AT3G08670,
RHS14, PUM15, AT1G48745, AT1G76190, AT5G57480, SEH, FUR1, AT1G65560, RWP1, AT1G32700, MYB55, AT1G32920, BR6OX1, PTR5, AT1G32470, AT5G43535, CYP79C2, TPX2, AT4G21890, AT1G26790, ABCG9, AT3G51130, AT1G52450, DUO3, AT1G75050,
NRT1.1, AT3G61500, AT5G10110, HB2, AGC1.7, AT3G50835, BRH1, AT5G06610, AT5G13810, AT2G02780, AT5G42053, CSLB04, AT1G07500, AR781, AT1G45545, AT4G02190, STP9, AT2G05330, AT2G47970, AHL1, TPPC, AT5G44360, AT5G35660, MAKR6, RLP50,
SCPL32, AT5G04810, AT3G56360, AT2G39850, AT1G13490, AT1G52210, AT1G49310, AT5G19390, AT2G02830, AT3G50230, AT2G13623, OTP51, AT3G44796, AT1G66210, SULTR1;2, SOT16, ESM1, CYP705A8, BRG3, AT5G52420, AT2G02660, SYP112, AT3G42622, AT3G44700, PDC3,
AT1G68220, MC6, AT3G31365, SIEL, AT5G11820, AT5G35460, AT1G44045, NIC3, VAG2, AT2G45220, AT1G31450, AT1G73850, AT4G35810, AT2G13080, HPT1, DML2, PUB9, AT4G14100, AT2G46170, AT2G19210, XTH14, WRKY58, CPK27, MEI1, AT5G24040,
AT5G59000, AT5G25440, PSKR1, AT3G54290, WRKY65, AT4G20800, AT5G56200, AT5G48130, AT5G57500, AT5G43590, AT1G64270, AT5G02940, GSTU2, AT2G34740, HDA2, YUC4, AZG2, AGL83, AT5G60190, AT5G27870, AT3G29034, ETP2, AT5G04690, BASL, AT3G48770,
AT1G56230, AT3G06070, AT4G37705, CYP88A3, AT1G03670, SPL7, ATSAC1B, AT5G23970, AT3G54100, AT4G10360, PHT3;2, AT3G62570, NIT1, HIR2, AT2G23450, AT1G78030, AT2G20790, PAPS3, NMT1, TTA1, AT1G60320, AT1G68970, CYP71B36, AT4G36420, AT4G11700,
AT5G02170, CYP71B7, AT5G57670, 4CL8, TRM10, GlcNAc1pUT1, AT1G78070, RFL1, AT1G20740, AT3G03726, AT3G46930, AT2G37290, AT2G25220, BAK1, CRCK2, AT1G20320, PA2, STP14, AT2G40350, AT1G05770, MPL1, WRKY47, AT5G58450, CB5-C, AT3G54802,
UGT76D1, ATKRS-1, AT3G20460, AT4G09690, AT2G30942, AT4G34380, AT1G65140, AL2, AT5G11290, AT2G01810, AT2G19610, CLC2, CHX9, AT4G33980, AT4G11845, ISA1, AT1G09680, AT4G03816, AT1G26290, AT2G24680, AT1G72420, AT1G79640, ASP4, APT5, AT3G19230,
CYP96A11, AT5G39000, AT4G18250, AT5G49780, CCT1, AT1G20270, TAS1C, AT2G41780, AT1G59860, NHX6, AT4G19820, SAY1, EXO70E1, AT2G39110, AT2G05120, AT1G03457, HCD1, AT5G25330, AT4G18425, AT2G17477, AT3G30749, AT4G32020, AT1G21529, HMGS, AT2G03200,
AT1G08890, SCPL45, AT1G77830, AT5G07850, XTH16, AT3G46990, IAA29, AT3G16850, AT5G06125, TBL7, GUS1, ESL1, AtIPCS1, YUC8, 3xHMG-box1, AT1G50280, GATA4, AT5G61290, UGE3, LOG3, PHB, AT1G54740, AT1G31093, AT4G04750, AT2G03250,
AT3G53040, AT1G30945, AT1G19390, AT4G39780, AT3G20990, LCR66, PMAT2, ERF104, RLP22, AT5G52965, CRK30, AT4G38690, UKL5, UGT73B4, RALFL33, AT1G68230, AT3G49520, BAG1, AT2G29300, AT5G14890, AT2G15830, AT1G12244, AT2G06640, AT5G11730, MEMB12,
5PTase14, AT2G32500, AT2G17060, AT5G38396, scpl20, ZW9, AT3G28610, AT4G15820, AT3G14855, AT3G13500, AT5G42120, AT2G31345, AT4G30050, AT3G57800, GLN1;4, AT1G16950, AT1G53200, AT1G68850, AT4G30790, AT4G28890, AT2G29620, CNGC18, HA8, UGT85A7, COBL10,
AT1G44130, GGT3, AT1G55550, AT5G28865, AT4G08108, BG3, AT1G11670, ATMYC1, ARI14, AT1G24580, AT3G13910, GCL2, AT1G63600, AT4G01000, CNGC8, NUDT11, AT4G11690, AT3G49725, WRKY75, HXK3, AT1G75260, AT2G04790, KAT3, AGO7, AT2G18930,
FAR8, AT4G05540, ALDH3F1, G3Pp2, AT1G63350, AT5G03795, AT1G44382, AT2G44390, AT1G26380, AT4G29440, AT1G16740, AT2G45730, AT2G24800, AT3G04715, AT3G43820, BRL3, NUC, XYL4, WRKY9, AT3G07120, AT5G22490, XTH24, AT5G26300, CAX4, AT4G08910,
NIP1;2, CRK32, MIR156h, PUB18, AT1G59880, AT1G78880, SRS5, AT1G01630, AT3G61035, PYR1, AT3G59640, AT2G35945, AT1G27040, AT1G30282, CAD9, AT3G45760, NAC036, HA9, AT1G55430, AT1G05562, AT2G20625, AT3G02480, AT1G26890, AT2G21430, AT2G34890,
SDG40, AT5G51930, CYCP4;1, AT1G02630, AT5G21110, AT5G25470, AT3G10910, AT1G80150, MYB112, MEE32, GATL10, AT1G16905, NAC100, CYP702A1, ABCG42, UGT78D1, AT3G42798, RKD2, AT1G32860, AT5G28285, SEF, AT1G34520, AT5G49790, AT5G07170, AT1G32190,
MBF1C, AT3G03440, AT3G52500, AT1G61760, FLA11, AT4G22640, CNGC15, SBTI1.1, AT4G16030, AT3G51360, CSLE1, AT4G39670, AT5G66050, AT4G11730, AT5G39532, NHL25, AT1G34490, CRK16, AT1G72690, BHLH100, MAP18, HB16, AT3G01060, AT5G32072, WOX10,
AT2G38920, AT4G24320, AT5G04267, AT2G30560, CYP96A10, AT3G44970, bZIP68, ABCC6, AT3G21330, AT2G34280, IPS1, ACS8, AT5G22540, AT5G63820, hemf2, AT3G11773, PGL1, AT2G23210, ROPGEF13, AT1G23205, DMP7, AT3G10986, AT3G43170, HA6, AT2G27280,
AT4G35655, AT3G32050, AT3G54390, CRK13, AT2G34655, AT4G16855, AT2G27980, GATA23, GILP, AT1G30925, AT3G48346, OBP3, AT5G04980, AT5G54010, AT5G44300, AT2G21720, AT4G06526, AT1G67645, AT3G44780, RPB5E, ATTPPA, AT5G44660, AT5G26114, AT1G21140, AT3G02500,
AT1G70420, AT3G45050, AT5G38850, NAC016, AT1G26500, PSKR2, AT1G72100, UCN, SUS3, AT2G35080, AT5G01130, AT3G30875, AT3G25590, AT5G27460, MAKR4, AT3G03510, AMY2, AT3G20980, AT1G19410, EGY2, AT4G39810, AT5G40450, AT4G02100, AT4G33850, IDD5,
MGP4, GNA1, AT2G34020, AT4G24160, RFC1, AT1G17270, AT2G16750, HVA22B, AT5G40830, PRMT10, AT2G24545, AT4G19580, CNGC16, AT3G50300, AT3G05460, AT5G64250, AT1G12855, AT2G29040, AT5G03495, AT5G51530, AT4G05170, KOR2, AT2G16300, SPHK2, AT1G01180,
AT5G46600, AT4G35380, AT3G06390, AT5G43520, AT1G23149, FASS, SLAH1, AT1G49560, AT2G27775, AT1G30780, AT2G27505, ABCD1, ABC4, AT1G11520, AT2G28570, AT2G39851, AT4G11610, JP630, HSBP, AT1G36732, AT1G30880, AT2G10617, AT1G50210, AT1G50680, AT2G07150,
AT1G62630, KEA4, DGL, AT3G19055, AT1G30820, AT2G39860, AT1G01150, ARF6, MSL6, AT2G01680, ERF3, ESP, AT1G29200, AT5G37710, AT1G62695, CYP78A8, AT1G26420, BEH1, AT4G03364, NdhO, AT3G31317, TGA10, AT2G24700, AT2G42835, LBD18,
BSK3, AT4G20820, PMAT1, AT2G16210, AT2G43730, AT3G43220, AT1G18810, AT1G52550, ELF4-L1, ADS1, AT5G27230, ARAD2, CYP94D1, CIPK20, UMAMIT8, FD1, AT3G29635, AT3G61560, AT2G30090, AT2G05420, ZF14, SUC7, CBL9, AT3G14360, KING1,
AT4G13820, AT4G00920, CYP76C3, LEC2, AT5G58750, AT3G27327, AT1G35570, MAP2B, MBF1A, AT5G48900, AT4G14480, IMPA-2, AT1G31960, TCP16, AT2G05060, AT4G08135, AT2G06140, AT5G52530, AT3G11300, PES2, AT2G29930, AT5G35555, AT5G02480, NRT1.6, AT5G19740,
CHX12, AT2G05360, PPH, AT1G20823, AT5G38240, AT3G19470, sks11, AT3G26490, AT1G72480, AT1G42700, SIP3, RHS18, AT1G35420, BRXL1, AT4G18450, RD26, SCE1, TSD2, AT1G03620, MEE55, AT1G18191, NSH3, AGP13, LigB, CSLB01,
AT1G28327, AT5G33355, CHX17, AT3G28590, MLO15, AT1G72760, AT5G04000, SP1L5, AT5G45360, AT4G34330, AT1G20240, PP2-B11, AT5G64790, PIF4, AT5G17980, ARI9, AT5G41800, AT3G28770, AT3G46710, EMB1467, MYB79, AT5G30060, AT5G55056, AT2G34380, AT1G79190,
AT4G30040, DIM1A, AT5G41530, FLA2, AT3G24615, HKT1, AGL50, AT3G13432, AT4G16745, AT4G09430, OTP85, AT3G12775, HO4, PREP1, FLS3, PTF1, AT1G26200, AT3G45710, AT2G10120, AT2G15300, AT3G58310, Tic20-IV, AT4G11800, JAC1, RAV2,
ARD3, AT5G29090, AT1G73750, SK15, TUB2, NP1, KCS8, AT4G19370, AT3G05070, TET13, AT3G14250, AT3G05327, U2.3, AT4G09870, KNAT1, AT3G17520, NIK1, AT1G64065, AT2G10250, AT1G60750, AT4G08056, SPL15, AT3G59680, CHX20, AT4G30650,
AT1G62690, AT1G52910, AT4G13500, AT5G44380, AT5G10160, AT4G12065, SEH1H, XTH11, GIS, ALATS, APS2, ABCB5, AT3G58410, bHLH38, ELF3, AT2G16668, PR1, AT1G43575, AT3G14515, AT4G08450, DIN10, TTN8, AT3G23530, AT3G04997, BAM3,
IAA2, AT2G10265, AT1G29420, TGA9, AT3G42770, CHIL, AOS, AT3G24640, ERF8, AT5G47460, AT5G14990, AT1G60160, QWRF4, AT1G56670, FAR4, NAC010, AT2G47560, AT3G59068, AT2G43880, AT3G24255, AT2G03750, AT2G44940, AT4G36170, AT1G61575, AT1G75261,
AT1G06645, AT3G19850, AT2G34360, SBT4.12, AT4G36610, GLR2.8, AT3G58240, AT2G26680, AT2G37470, ABCG29, AT5G46640, AT2G44780, AT5G66080, AT3G22030, AT1G20790, AT1G54670, AT3G16510, AT3G05320, AT5G16090, AT5G22960, AT5G01230, AT5G59540, AT3G49350, AT1G65810, AT1G60400,
CYP71B26, PUB29, AT5G17600, OFP17, AT1G24420, AT3G43970, CYP94B2, AT1G67328, AT1G32250, CP1, AT1G34575, ILR2, AT5G25560, AT4G09965, AT1G54220, AT1G70480, AT5G62865, AT4G08740, CSLD6, CSLC04, AT1G76940, AT1G11915, AT5G03858, RPL24A, AT3G44400,
CIPK18, AT3G19800, MKK7, AT3G14520, PAD3, CRK12, RGL3, AT5G41780, AT1G52190, AT3G29710, AT2G33190, ABCC10, AT1G23410, DBR1, MIR823, AT3G56220, AT5G10770, CIP4.1, AT1G21790, AT1G24530, SRP2, AT4G17780, EXO70D3, PRK3, AT5G17130,
MYB45, AT4G33830, PHE1, AT3G23190, LCR50, PORB, AT4G33666, AT3G26140, AT3G55720, AT3G62070, AT2G43120, AT5G45200, AT3G58730, AT1G22080, AT5G32605, CRY2, RR18, MRN1, AT5G05070, AT2G16230, AT1G28660, AT3G28980, EXO70H1, CEN2, AT3G48450,
AT1G14890, AT1G17400, AT3G29630, AT1G63560, AO4, AT1G31319, AT2G37750, BHLH32, FRD3, AT5G05050, AT4G29020, AT2G33255, CYP708A1, AT3G30841, UMAMIT20, AT3G44757, AT4G04972, AT1G43010, YSL3, GH9C3, AT2G31725, MYB46, AT3G24230, AT3G50610, AT1G66060,
CYP705A12, AT1G05510, GALS2, AT3G56760, AT5G20060, HEMA2, AT1G68110, LARP6c, AT5G24790, AT4G03200, SPIK, GT72B1, AT2G28780, AT3G28170, AT5G49900, AT5G46560, AT4G26375, AT4G38020, AT5G56310, AT1G68730, AT4G19410, AT5G42490, AT2G14830, AT4G12370, AT1G43781,
AT1G61710, AT1G21260, AT3G21010, AT4G01810, AT1G28180, AT1G70880, MYB52, SPL2, STP6, AT3G51890, AT3G44380, UBQ12, AT5G54365, AT4G31510, PAP85, AT1G68810, eIF6B, AT1G22230, AT2G23680, chr31, TPPF, ABCB9, AT1G27270, RLP19, AT4G22030,
AT4G16790, AT3G54680, AT1G53543, FTIP1, AT1G13920, AT5G04670, PSY1R, AT1G49870, AT3G24690, PERK7, CIB22, AT1G41760, AT4G21260, PUM21, AT2G04170, AT4G22090, AT1G76240, AT3G30520, AT5G03250, AT1G28685, AT3G17110, AT1G45760, JAL31, AME3, CYP38,
PLL4, PKS1, AT2G45520, AT1G10400, AT3G31400, AT4G13620, AT5G19090, AT5G25500, AT3G32897, CYP96A15, AT3G50665, AT1G30830, AT4G10720, CHLI1, CHX3, CCP3, BME3, AT4G19633, AT5G07600, AT5G65030, EDA6, AT3G11280, ATRX, AT1G13310, NRT2.3,
GATA2, PMSR4, AT3G53065, PHO1;H1, AT5G62720, XERO1, AT3G27030, IDA, AT5G56790, AT5G35610, AT5G45990, SDT, OPT8, AT1G26390, AT5G53380, AT3G44760, AT1G49960, PIP1;5, ACS11, SEOa, AT4G04405, AT5G18340, AT3G29725, AT1G47770, AT3G18720,
AT3G43850, AT5G25320, LON3, AT1G17010, AT3G55190, RHS6, PRK6, AT3G50674, CR88, CRK8, AT2G48075, PHOT1, AT5G62820, APG5, AT4G28330, AT3G25577, NHL1, PBP1, AT5G61970, AT1G08125, AT5G50450, SIP1, AT1G29580, AT1G11803, AT4G02870,
AT3G16851, AT3G19200, UBP1B, NAKR1, AT5G40470, AT3G42430, AT5G33285, AT5G41740, AT3G63003, AT5G51260, AT1G11160, AT1G79390, PLA2-GAMMA, AT5MAT, AT1G47885, AT4G22120, AT5G44416, emb2076, AT1G14160, AT4G39530, RIP3, AT2G21980, BSK6, AT5G43455, AT5G39110,
HAT2, AT5G19190, AT2G30220, AT4G28160, AT5G56975, NAC023, NDA2, AT5G20310, GA1, AT3G42890, BGAL5, AT1G11690, AT4G24170, ABCC14, AT1G64610, AT1G69860, AT5G14130, AT5G54370, CHX27, AT3G13229, AT2G03900, AT2G05750, UBC30, ABCB14, AT5G35200,
PP2-A7, AATP1, XGD1, HRS1, CHX15, AT4G10955, AT3G49150, AT4G01760, AT5G67200, TH1, AT3G61947, AT2G27670, PP2-B2, AT1G67240, AT4G12617, AT1G24062, AT5G38270, AT1G07560, AT3G21130, AT5G44894, AT2G44930, AT3G05620, PLIM2c, AT5G26090, AT4G27052,
AT5G49320, AT1G57720, AT1G47730, AT4G08330, AT1G23390, AT3G50120, HAM1, RAT5, AT1G65170, AT5G60080, GLR2.4, AT3G44093, AT3G15518, PFA-DSP3, LBD27, AT4G17610, ABCG39, AT2G01870, PRK, ATL5, XTH10, LAC16, AFB2, CAT9, CBL7,
AT4G16720, AT1G69910, AT5G21080, AT4G37850, AT5G08250, RTFL1, AT5G53830, AT1G23030, EULS3, AT1G52343, MSRB5, LAC17, CPB, FER3, AT2G05960, SPL9, AT1G10610, AT3G11490, MIR416, AT2G17000, AT3G60270, AT3G42800, AT1G78230, TPPG, AT3G27630,
AT2G35420, HSF4, RLP11, G3Pp1, NADP-ME3, AT2G44760, MYB119, CER2, AT1G62780, AT2G31990, AT2G32150, AT3G13840, EMB2271, AT1G51860, GSTU22, AT1G32975, AT1G14260, AT3G16880, AT1G55760, Cand8, AT1G57565, PEN2, AT4G37440, AT2G34000, CID10,
AT5G10660, AT3G29340, AT5G16720, HSD5, AT4G29970, AT5G39390, AT5G06270, AT2G04070, TES, AT3G56350, AT4G08530, CYP71B16, AT5G47435, VSP1, AT4G00840, AT2G06910, AT3G56410, AT4G06708, GT13, SYTD, AT5G42203, UMAMIT13, MIR169b, AAE15, AT1G49180,
AT1G29560, AT1G51020, AT2G45040, AT5G55980, DREB19, AT1G24320, AT5G38393, CCR4, MOP10, CYP706A6, AT1G25260, AT5G40690, PAP22, PUM19, AT4G03876, AT5G15700, LOX5, AT2G19920, AT2G40925, AT3G17540, AT2G32050, DCL4, AT1G50080, AT3G11350, CB5-E,
AT1G05670, AT2G22620, AT1G34100, AT5G06278, VEL2, U1A, AT3G28923, AT5G63900, AT4G11910, AT4G09770, IQD5, AT1G02960, AT3G09080, MYB19, RSH3, ILL5, AT3G22440, ABCG38, AT1G62550, SUE4, BT1
